GO term: 1-(5-phosphoribosyl)-5-[(5-phosphoribosylamino)methylideneamino]imidazole-4-carboxamide isomerase activity
Species: Saccharomyces cerevisiae S288C
Database: Gene Ontology annotations
Description: Catalysis of the reaction: 1-(5-phosphoribosyl)-5-[(5-phosphoribosylamino)methylideneamino]imidazole-4-carboxamide = 5-[(5-phospho-1-deoxy-D-ribulos-1-ylimino)methylamino]-1-(5-phospho-D-ribosyl)imidazole-4-carboxamide.
Identifier: GO:0003949
Parent terms: is a intramolecular oxidoreductase activity, interconverting aldoses and ketoses
Aspect: molecular function
Evidence codes: IBA biological aspect of ancestor; IEA electronic annotation; IGI genetic interaction; RCA reviewed computational analysis

Genes annotated directly (1):
- HIS6 (1-(5-phosphoribosyl)-5- ((5-phosphoribosylamino)methylideneamino)imidazole-4-carboxamide isomerase HIS6): enables, IGI with UniProtKB:P10371 PMID:9332345; IEA; IBA; RCA (part of L-histidine biosynthetic process; occurs in cytosol; has input 1-(5-phospho-beta-D-ribosyl)-5-[(5-phospho-beta-D-ribosylamino)methylideneamino]imidazole-4-carboxamide(4-); has output 5-[(5-phospho-1-deoxy-D-ribulos-1-ylimino)methylamino]-1-(5-phospho-beta-D-ribosyl)imidazole-4-carboxamide(4-)); 1 more
